Transcription factor: NOBOX (NOBOX oogenesis homeobox)
Species: Homo sapiens
Database: ChEA3 tissue library, endocrine glands
Content: genes co-expressed with the factor in samples of this tissue

Co-expressed genes (300):
MED15P3 OR4C49P DNM1P24 AC009947.5 OR4F6 RP13-539F13.2 RPL5P31 RP11-583F24.5 RP11-496I2.4 OR1N1 CTD-3187F8.7 OR7H2P HMGN2P16 TUBA3GP RP11-142I2.1 ARL5AP2 RPL17P45 CYCSP53 DNM1P50 RAC1P6 GOT2P5 GJA8 IGLVIV-64 AC011513.3 MTCO3P20
PASD1 TMEM225 RP11-349A22.2 RP11-167N4.5 SBK2 OR5BC1P CTD-2008P7.7 RPL26P3 RP11-341B24.3 SUMO2P2 RP11-427G18.1 NEUROD6 MMD2 DPPA3P1 OR5M2P AC066692.3 AC007204.3 PRAMENP AP000403.3 KRTAP5-3 KHDC1L NFU1P1 CLUHP8 FUCA1P1 RP4-614C10.4
AMYP1 OR6C66P CTB-31N19.2 PRAMEF13 RP11-78E6.1 RP11-424E7.6 OR5H15 RP11-260A9.1 CPNE6 ACOD1 NHERF4 RP11-615I2.3 C18orf63 LRRC74A OR10J1 ICE2P2 OR13C1P RP11-697E2.9 KRT18P45 NBPF13P MCHR1 IGHV3-75 RPL7AP25 HNRNPA1P19 EQTN
LCN1 IGLV3-12 FAM170A MED15P5 OR4A6P OR52Y1P OR51A1P MTCO2P20 RP11-321E2.7 AC144838.2 MIPEPP2 RP5-1119A7.11 OR7E110P AC090505.5 USP17L18 ZDHHC20P1 RPS23P2 RP11-321E2.9 RP11-321E2.8 RP11-640M9.4 RP11-536C10.20 RP11-515C16.1 DNM1P32 RPS26P43 IGKV1OR9-2
NKX6-3 TRGV8 OR7E8P HNRNPKP1 IRX4 RP11-430K21.2 USP17L3 ARL6IP1P1 HNRNPA1P60 RP11-402P6.13 NPM1P11 LCN8 POU4F2 RP11-14J16.1 IGKV1OR2-1 CYP26C1 RP11-686G8.1 RP11-545G3.2 AC064853.3 EN1 GUCA1A OR1H1P CH17-164J11.1 AC073135.4 SYCE3
OR10J3 PRAMEF14 RP11-810P12.1 FAM86LP BTNL3 KRT17P5 GPR179 RP11-479F13.1 B3GAT3P1 IGLV4-3 KHSRPP1 FADS2B IGKV1D-33 IL17REL TBC1D3P3 RPL29P30 GAPDHP47 USP17L1 ATP5MC1P8 MYO5BP1 MARK2P9 WIZP1 DMRTC1 CTC-559E9.12 SLC25A6P3
RP13-254B10.1 C8A RP11-119H12.3 RP11-428J1.2 ADAMTS8 COX6CP16 RP11-388M20.7 RPL36AP45 OR13D3P THAP12P4 CCNB2P1 AL121578.7 CTD-2266L18.1 HMGB3P21 CTB-167G5.3 AC004893.10 IGKV1OR10-1 FAM197Y7 IGLL1 C5orf58 KCNK16 SPHKAP USP17L17 SPDYE7P TREML3P
OR6C74 USP17L15 IGLL3P ALG1L13P APOC4-APOC2 RP11-551L14.7 UBQLNL HNRNPA1P57 SLC4A1APP1 MRGPRX3 C9orf50 CCL4L2 CREB3L3 SCDP1 KRTAP5-4 PMS2P6 OR13D1 RP11-490K7.4 NEFHP1 DUX4L18 TMEM132C RP11-401E5.2 RP11-411B10.4 NODAL RP11-33A14.3
OLIG3 RPL6P12 RP11-529J17.3 CCL25 ZSWIM3 RP11-411B10.5 DPPA3P2 GPRC5D FNDC8 AANAT DUX4L26 RP11-1099M24.8 KRT73 HPX SPATA31F3 RXFP3 AC130360.7 KLK8 PROKR1 PHB1P20 RP11-153M7.1 RP11-17M15.2 CLCN1 RP11-295P22.2 HLA-DRB6
UBE2L4 DMRTA2 KRT17P7 VSIG10L PPIAL4F CT476828.20 ACR SAMM50P1 CDC27P1 BRAFP1 CH17-53B9.2 SRMP2 WBP1LP2 DNAH8 CPA1 GRK6P1 RP11-315D13.1 CHRNB2 FAM166AP7 PCDHGA4 FAM197Y8 USP41P NR2E3 CTAGE11P CIMIP5
CPNE9 RUFY4 AGXT2 KCNH1 NBPF17P ELOCP31 PM20D1 HMGB3P20 SCN5A ABC13-47488600E17.1 SLC13A2 XXBAC-BPG111L9.8 PMFBP1 RP11-552F3.12 KRTAP10-11 RP11-111F5.2 RP11-154P18.2 CT476828.21 CT476828.5 RP11-62G11.1 RPS5P7 RP11-536P16.5 RP11-402P6.12 PPIAP19 PDZD9
CA7 ZNF812P CNTN2 KIF25 CCKBR LLNLR-304A6.2 TECTB PRICKLE3 NUTM2F FUT3 TMEM187 MICOS10P3 NBEAP3 PSG10P ZNF33BP1 DUX4L17 AF277315.13 GLYCTK HMGB1P46 SLC47A1P1 CCDC74A SRSF9P1 DUSP13B OVCH2 UNC119
